RELA (part 2 of 3)
Homo sapiens, Harmonizome dataset ENCODE Transcription Factor Targets

v-rel avian reticuloendotheliosis viral oncogene homolog A. NF-kappa-B is a ubiquitous transcription factor involved in several biological processes. It is held in the cytoplasm in an inactive state by specific inhibitors. Upon degradation of the inhibitor, NF-kappa-B moves to the nucleus and activates transcription of specific genes. NF-kappa-B is composed of NFKB1 or NFKB2 bound to either REL, RELA, or RELB. The most abundant form of NF-kappa-B is NFKB1 complexed with the product of this gene, RELA. Four transcript variants encoding different isoforms have been found for this gene. [provided by RefSeq, Sep 2011] (NCBI Entrez Gene Database, 5970)

Link: http://www.ncbi.nlm.nih.gov/gene/5970
Set type: transcription factor
Association: target gene-transcription factor associations by binding of transcription factor near transcription start site of gene
Measurement: transcription factor DNA-binding by ChIP-seq

Genes, continued:
HIVEP1, HIVEP2, HJURP, HLA-DQA1, HLA-DRB5, HLA-E, HLA-H, HLA-L, HLCS, HLTF, HM13, HMBOX1, HMBS, HMG20A, HMG20B, HMGA1, HMGB1, HMGB2, HMGCL, HMGCR, HMGCS1, HMGN1, HMGN2, HMGN3, HMGN4,
HMGXB3, HMGXB4, HMMR, HMOX2, HMSD, HNF1B, HNRNPA0, HNRNPA1, HNRNPA1L2, HNRNPA1P10, HNRNPA2B1, HNRNPA3, HNRNPAB, HNRNPC, HNRNPD, HNRNPDL, HNRNPF, HNRNPH1, HNRNPH2, HNRNPH3, HNRNPK, HNRNPL, HNRNPM, HNRNPR, HNRNPU,
HNRNPUL1, HNRNPUL2, HNRNPUL2-BSCL2, HOMER1, HOMEZ, HOOK2, HOOK3, HORMAD2, HOXB2, HOXB4, HP1BP3, HPD, HPF1, HPS1, HPS5, HPS6, HRAS, HROB, HS1BP3, HS2ST1, HSBP1, HSBP1L1, HSCB, HSD11B1L, HSD17B11,
HSD17B12, HSD17B14, HSD17B4, HSD52, HSF1, HSF2, HSF2BP, HSP90AA1, HSP90AB1, HSP90B1, HSPA13, HSPA14, HSPA1L, HSPA2, HSPA4, HSPA4L, HSPA5, HSPA8, HSPA9, HSPB1, HSPB6, HSPBP1, HSPD1, HSPE1, HSPE1-MOB4,
HSPH1, HTR2B, HTRA2, HTT, HTT-AS, HUS1, HVCN1, HYAL2, HYAL3, HYCC1, HYCC2, HYOU1, HYPK, IAH1, IARS1, IBA57, IBTK, ICA1L, ICAM1, ICAM2, ICAM3, ICAM4, ICE1, ICE2, ICOSLG,
ID2, ID3, IDE, IDH1, IDH2, IDH3A, IDH3B, IDI1, IDNK, IER2, IER3, IER3IP1, IER5, IFI16, IFI27L1, IFI30, IFI35, IFI6, IFIH1, IFIT1, IFIT2, IFIT3, IFIT5, IFITM1, IFNAR1,
IFNAR2, IFNGR1, IFNGR2, IFRD2, IFT122, IFT140, IFT172, IFT20, IFT27, IFT38, IFT46, IFT52, IFT56, IFT70B, IFT74, IFT80, IGF2BP3, IGF2R, IGFBP4, IGFLR1, IGHMBP2, IK, IKBIP, IKBKB, IKBKE,
IKZF2, IKZF3, IKZF5, IL10, IL10RA, IL10RB, IL12A, IL12B, IL12RB1, IL13, IL15, IL15RA, IL17RA, IL17RB, IL17REL, IL1RN, IL21R, IL22RA2, IL23A, IL23R, IL27, IL27RA, IL2RB, IL2RG, IL32,
IL36G, IL4, IL40, IL4I1, IL4R, IL6R, IL6ST, IL7, ILF2, ILF3, ILK, ILKAP, ILRUN, IMMP1L, IMMP2L, IMMT, IMP3, IMP4, IMPA1, IMPACT, IMPDH2, INAFM1, INAVA, INCA1, INCENP,
ING1, ING2, ING3, ING4, ING5, INIP, INKA1, INKA2, INO80, INO80B, INO80B-WBP1, INO80C, INO80D, INO80E, INPP5B, INPP5D, INPP5E, INPP5K, INPPL1, INSC, INSIG1, INSIG2, INSR, INTS1, INTS10,
INTS12, INTS13, INTS14, INTS15, INTS2, INTS3, INTS4, INTS5, INTS6, INTS6L, INTS7, INTS8, INTS9, INVS, IP6K2, IPCEF1, IPMK, IPO11, IPO13, IPO4, IPO7, IPO9, IPPK, IQCB1, IQCH,
IQCK, IQGAP1, IQGAP2, IRAG1-AS1, IRAG2, IRAK1BP1, IRAK3, IRAK4, IREB2, IRF1, IRF2, IRF2BP1, IRF2BP2, IRF2BPL, IRF3, IRF4, IRF5, IRF7, IRF8, IRF9, IRGQ, ISCA1, ISCU, ISG15, ISG20,
ISG20L2, ISOC1, ISOC2, IST1, ISY1, ISY1-RAB43, ITFG1, ITFG2, ITGA1, ITGA4, ITGAL, ITGAV, ITGAX, ITGB1, ITGB1BP1, ITGB2, ITGB3BP, ITGB7, ITGB8, ITIH1, ITPA, ITPKA, ITPKC, ITPR1, ITPR2,
ITSN1, ITSN2, IVL, IVNS1ABP, IWS1, IZUMO4, JADE1, JADE2, JAG1, JAGN1, JAK1, JAK2, JAK3, JAM2, JARID2, JMJD1C, JMJD4, JMJD6, JMJD8, JOSD1, JOSD2, JPH4, JPT1, JPT2, JPX,
JRK, JRKL, JTB, JUN, JUNB, JUND, KANSL1L, KANSL2, KANSL3, KARS1, KAT2B, KAT5, KAT6A, KAT6B, KAT7, KAT8, KATNA1, KATNB1, KATNBL1, KATNIP, KAZALD1, KAZN, KBTBD2, KBTBD3, KBTBD4,
KBTBD6, KBTBD7, KBTBD8, KCNA2, KCNAB2, KCNH4, KCNK5, KCNN1, KCNN2, KCNN3, KCNN4, KCNQ1OT1, KCNQ5, KCNV1, KCTD10, KCTD11, KCTD13, KCTD16, KCTD18, KCTD2, KCTD20, KCTD21, KCTD3, KCTD5, KCTD7,
KCTD9, KDELR2, KDM1A, KDM1B, KDM2A, KDM3A, KDM3B, KDM4A, KDM4B, KDM4C, KDM4D, KDM5A, KDM5C, KDM6A, KDM8, KDSR, KEAP1, KGD4, KHDC4, KHDRBS1, KHDRBS2, KHK, KHNYN, KHSRP, KIAA0040,
KIAA0232, KIAA0319, KIAA0319L, KIAA0586, KIAA0753, KIAA0825, KIAA1143, KIAA1191, KIAA1328, KIAA1614, KIAA1958, KIDINS220, KIF11, KIF15, KIF18A, KIF18B, KIF1B, KIF1C, KIF20A, KIF20B, KIF21A, KIF21B, KIF22, KIF24, KIF27,
KIF2A, KIF2C, KIF5B, KIF9, KIFAP3, KIFBP, KIN, KIR3DX1, KLC1, KLC2, KLC4, KLF10, KLF12, KLF13, KLF16, KLF6, KLF7, KLHDC10, KLHDC2, KLHDC3, KLHDC4, KLHDC9, KLHL11, KLHL12, KLHL15,
KLHL17, KLHL18, KLHL20, KLHL21, KLHL22, KLHL25, KLHL27, KLHL28, KLHL32, KLHL36, KLHL42, KLHL5, KLHL7, KLHL8, KLHL9, KLKP1, KLLN, KMO, KMT2A, KMT2D, KMT2E, KMT5A, KMT5B, KMT5C, KNL1,
KNOP1, KNTC1, KPNA1, KPNA2, KPNA3, KPNA4, KPNA5, KPNA6, KPNB1, KPTN, KRABD3, KRABD5, KRCC1, KREMEN2, KRI1, KRIT1, KRR1, KRTCAP2, KSR1, KTI12, KXD1, KYAT1, KYAT3, L3MBTL2, L3MBTL4,
LACC1, LACTB, LACTB2, LAGE3, LAMB3, LAMP1, LAMP3, LAMTOR1, LAMTOR2, LAMTOR3, LAMTOR4, LAMTOR5, LANCL1, LANCL2, LAP3, LAPTM4A, LAPTM5, LARGE1, LARP1B, LARP4, LARP6, LARP7, LARS1, LARS2, LAS1L,
LASP1, LAT2, LATS1, LAX1, LBR, LCE3E, LCK, LCLAT1, LCMT1, LCMT2, LCOR, LCORL, LCP1, LDAH, LDHA, LDHAL6B, LDHB, LDLR, LEKR1, LEMD2, LEMD3, LENG1, LENG8, LENG9, LEO1,
LETM1, LETM2, LETMD1, LFNG, LGALS1, LGALS17A, LGALS3, LGALS8-AS1, LHFPL2, LHFPL6, LHX2, LIAS, LIAT1, LIG1, LIG3, LIG4, LILRB1, LIM2, LIMA1, LIMD1, LIMD2, LIME1, LIMK2, LIN37, LIN52,
LIN54, LIN7C, LIN9, LINC00235, LINC00265, LINC00309, LINC00324, LINC00336, LINC00339, LINC00467, LINC00471, LINC00494, LINC00526, LINC00652, LINC00852, LINC01011, LINC01465, LINC01547, LINC01816, LINC02694, LINC02909, LINC02913, LINC03033, LINC03040, LINC03042,
LINS1, LIPA, LIPT1, LITAF, LIX1L, LLPH, LMAN1, LMAN2, LMAN2L, LMBR1, LMBRD1, LMBRD2, LMF2, LMNB1, LMNB2, LMO2, LMO4, LMTK2, LNP1, LNPEP, LNPK, LNX2, LOC100128164, LOC100128398, LOC100128682,
LOC100129046, LOC100129083, LOC100129518, LOC100129917, LOC100130451, LOC100130691, LOC100130950, LOC100130987, LOC100130992, LOC100131564, LOC100131655, LOC100132111, LOC100132352, LOC100132356, LOC100132891, LOC100133315, LOC100134368, LOC100268168, LOC100270804, LOC100272217, LOC100287015, LOC100287042, LOC100287944, LOC100288069, LOC100288181,
LOC100288842, LOC100288846, LOC100289230, LOC100289361, LOC100289495, LOC100289511, LOC100289561, LOC100294362, LOC100379224, LOC100499194, LOC100499489, LOC100505549, LOC100505622, LOC100505666, LOC100505912, LOC100506023, LOC100506083, LOC100506178, LOC100506207, LOC100506469, LOC100506713, LOC100506746, LOC100506801, LOC100506804, LOC100506844,
LOC100507053, LOC100507156, LOC100507217, LOC100507250, LOC100507346, LOC100507373, LOC100507462, LOC100507501, LOC100507557, LOC100507564, LOC100507634, LOC100630918, LOC100630923, LOC113230, LOC143666, LOC145783, LOC148413, LOC149950, LOC150776, LOC152225, LOC153684, LOC256880, LOC257396, LOC283710, LOC284648,
LOC284837, LOC285074, LOC285626, LOC285740, LOC286059, LOC286190, LOC338963, LOC339807, LOC339874, LOC344967, LOC374443, LOC389247, LOC391322, LOC399815, LOC400958, LOC401463, LOC440028, LOC440600, LOC440700, LOC441242, LOC554206, LOC63930, LOC642852, LOC643770, LOC644656,
LOC644961, LOC645513, LOC646626, LOC648987, LOC652276, LOC728175, LOC728613, LOC728730, LOC728743, LOC728752, LOC730101, LOC81691, LOC93622, LOH12CR2, LONP1, LONP2, LONRF1, LOXL3, LPAR5, LPCAT3, LPCAT4, LPXN, LRBA, LRCH1, LRCH3,
LRCH4, LRG1, LRIF1, LRIG2, LRP10, LRP12, LRP6, LRP8, LRPAP1, LRPPRC, LRR1, LRRC1, LRRC20, LRRC26, LRRC27, LRRC28, LRRC37A3, LRRC3C, LRRC40, LRRC41, LRRC43, LRRC46, LRRC47, LRRC49, LRRC4B,
LRRC56, LRRC57, LRRC58, LRRC59, LRRC61, LRRC8A, LRRC8B, LRRC8C, LRRC8C-DT, LRRC8D, LRRCC1, LRRFIP2, LRRIQ1, LRRIQ3, LRRK1, LRRK2, LRSAM1, LRTOMT, LRWD1, LSG1, LSM1, LSM10, LSM11, LSM12, LSM14A,
LSM14B, LSM3, LSM4, LSM5, LSM6, LSM7, LSP1, LSR, LSS, LTA4H, LTAP1, LTN1, LTO1, LTV1, LUC7L, LUC7L2, LUC7L3, LUZP1, LUZP6, LY6E, LY6E-DT, LY75, LY75-CD302, LY86, LY9,
LY96, LYAR, LYL1, LYN, LYPLA1, LYPLAL1, LYRM1, LYRM2, LYRM4, LYRM7, LYSET, LYSMD1, LYSMD2, LYST, LZIC, LZTR1, LZTS2, M6PR, MAB21L3, MACC1, MACIR, MACROD1, MAD2L1, MAD2L1BP, MADD,
MAEA, MAF1, MAFA, MAFF, MAGEF1, MAGOH, MAGOHB, MAGT1, MAIP1, MAK, MAK16, MALAT1, MALSU1, MALT1, MAML1, MAML2, MAMSTR, MAN1A1, MAN1A2, MAN1B1, MAN2A1, MAN2B1, MAN2C1, MANBA, MANBAL,
MANEA, MANF, MAP10, MAP1LC3B, MAP1LC3B2, MAP1S, MAP2K1, MAP2K2, MAP2K4, MAP2K5, MAP2K7, MAP3K10, MAP3K11, MAP3K12, MAP3K14, MAP3K20, MAP3K3, MAP3K4, MAP3K5, MAP3K7, MAP3K8, MAP4, MAP4K1, MAP4K2, MAP4K3,
MAP7D1, MAP9, MAPDA, MAPK1, MAPK13, MAPK14, MAPK1IP1L, MAPK6, MAPK7, MAPK8IP3, MAPKAP1, MAPKAPK5, MAPKAPK5-AS1, MAPKBP1, MARCHF3, MARCHF5, MARCHF6, MARCHF7, MARCKS, MARCKSL1, MARF1, MARK2, MARS1, MARS2, MARVELD1,
MAST3, MASTL, MAT2A, MATCAP2, MATR3, MAU2, MAVS, MAX, MAZ, MB21D2, MBD1, MBD2, MBD3, MBD4, MBD5, MBD6, MBIP, MBLAC1, MBLAC2, MBNL1, MBNL3, MBOAT1, MBOAT7, MBP, MBTD1,
MBTPS1, MBTPS2, MCAT, MCCC1, MCCC2, MCEE, MCFD2, MCL1, MCM10, MCM2, MCM3, MCM3AP, MCM4, MCM5, MCM6, MCM7, MCM8, MCMBP, MCOLN1, MCOLN2, MCPH1, MCRS1, MCTP2, MCTS1, MCU,
MCUB, MCUR1, MDC1, MDFIC, MDH1, MDH1B, MDH2, MDM2, MDM4, MDN1, MDP1, ME1, ME2, MEA1, MEAF6, MEAK7, MECR, MED1, MED10, MED11, MED12, MED13, MED14, MED15, MED17,
MED18, MED19, MED20, MED21, MED22, MED23, MED24, MED26, MED27, MED28, MED29, MED4, MED6, MED8, MEF2A, MEF2B, MEF2D, MEGF8, MEGF9, MEIG1, MEIS2, MELK, MELTF-AS1, MEMO1, MEOX1,
MEPCE, MESD, METAP1, METAP1D, METAP2, METTL1, METTL13, METTL14, METTL15, METTL16, METTL18, METTL21A, METTL22, METTL23, METTL25, METTL25B, METTL26, METTL2A, METTL2B, METTL3, METTL4, METTL5, METTL6, METTL8, METTL9,
MEX3C, MFAP1, MFAP3, MFN1, MFN2, MFNG, MFSD11, MFSD12, MFSD2A, MFSD8, MGA, MGAT2, MGAT4B, MGAT5, MGC12916, MGC72080, MGME1, MGRN1, MGST3, MIA-RAB4B, MIA2, MIB1, MIB2, MICAL1, MICOS10,
MICOS10-NBL1, MICOS13, MICU1, MICU2, MID1IP1, MIDEAS, MIDN, MIEF2, MIEN1, MIER1, MIF, MIF4GD, MIGA2, MIIP, MIMS1, MINDY1, MINDY2, MINDY3, MINPP1, MIOS, MIPEP, MIR10A, MIR1181, MIR1204, MIR1207,
MIR1229, MIR1238, MIR1245A, MIR1245B, MIR1260B, MIR1281, MIR1282, MIR1284, MIR1292, MIR130B, MIR1343, MIR142, MIR146A, MIR148A, MIR153-1, MIR1538, MIR1539, MIR155, MIR155HG, MIR17, MIR17HG, MIR181A2HG, MIR18A, MIR1908, MIR191,
MIR1915, MIR1915HG, MIR19A, MIR200A, MIR200C, MIR21, MIR210, MIR210HG, MIR2110, MIR22HG, MIR23A, MIR23AHG, MIR24-2, MIR27A, MIR301B, MIR3143, MIR3153, MIR3175, MIR3184, MIR3188, MIR3190, MIR3191, MIR3198-2, MIR3199-1, MIR3199-2,
MIR320A, MIR339, MIR3610, MIR3613, MIR3615, MIR3621, MIR3651, MIR3652, MIR3655, MIR3656, MIR365A, MIR3661, MIR3665, MIR3678, MIR3680-1, MIR3909, MIR3912, MIR3913-1, MIR3913-2, MIR3925, MIR3928, MIR3939, MIR3945, MIR423, MIR425,
MIR4258, MIR4285, MIR429, MIR4322, MIR4323, MIR4426, MIR4434, MIR4437, MIR4442, MIR4449, MIR4453, MIR4453HG, MIR4462, MIR4469, MIR4470, MIR4479, MIR4480, MIR4482, MIR4492, MIR4493, MIR449C, MIR4505, MIR4513, MIR4515, MIR4519,
MIR4521, MIR4522, MIR4523, MIR4526, MIR4530, MIR4531, MIR4645, MIR4651, MIR4674, MIR4678, MIR4687, MIR4710, MIR4715, MIR4724, MIR4727, MIR4734, MIR4736, MIR4738, MIR4741, MIR4754, MIR4757, MIR4767, MIR4781, MIR4784, MIR4795,
MIR484, MIR548C, MIR548Z, MIR564, MIR589, MIR602, MIR611, MIR612, MIR623, MIR632, MIR636, MIR638, MIR639, MIR658, MIR659, MIR663A, MIR663B, MIR760, MIR766, MIR9-1, MIR92B, MIR933, MIRLET7I, MIS12, MIS18A,
MIS18BP1, MITD1, MIX23, MKI67, MKKS, MKNK2, MKRN1, MKRN2, MKS1, MLEC, MLF2, MLH1, MLKL, MLLT10, MLLT11, MLLT3, MLLT6, MLST8, MMAA, MMAB, MMACHC, MMADHC, MMD, MMP25, MMP9,
MMS19, MMS22L, MMUT, MNAT1, MND1, MNT, MNX1, MOAP1, MOB1A, MOB1B, MOB3A, MOB3B, MOB4, MOCS2, MOCS3, MOGAT2, MOGS, MON1B, MON2, MORC3, MORF4L1, MORF4L2, MORN1, MOSPD1, MOSPD3,
MPC1, MPC2, MPDU1, MPEG1, MPG, MPHOSPH10, MPI, MPLKIP, MPND, MPPE1, MPST, MPV17, MPV17L2, MPZL1, MPZL3, MR1, MRE11, MREG, MRFAP1, MRFAP1L1, MRM1, MRM2, MRM3, MRNIP, MROH8,
MRPL1, MRPL10, MRPL12, MRPL13, MRPL14, MRPL15, MRPL16, MRPL17, MRPL18, MRPL19, MRPL2, MRPL20, MRPL21, MRPL22, MRPL24, MRPL27, MRPL3, MRPL30, MRPL32, MRPL33, MRPL34, MRPL35, MRPL36, MRPL37, MRPL38,
MRPL39, MRPL4, MRPL40, MRPL41, MRPL42, MRPL43, MRPL44, MRPL45, MRPL46, MRPL47, MRPL48, MRPL49, MRPL50, MRPL51, MRPL53, MRPL54, MRPL55, MRPL57, MRPL58, MRPL9, MRPS10, MRPS11, MRPS12, MRPS14, MRPS15,
MRPS16, MRPS17, MRPS18A, MRPS18C, MRPS2, MRPS23, MRPS24, MRPS26, MRPS27, MRPS28, MRPS30, MRPS31, MRPS33, MRPS34, MRPS35, MRPS5, MRPS6, MRPS7, MRPS9, MRRF, MRS2, MRTFA, MRTO4, MS4A1, MS4A7,
MSANTD2, MSANTD4, MSC, MSH2, MSH3, MSH6, MSL2, MSL3, MSMO1, MSN, MSRA, MSRB1, MST1, MST1P2, MST1R, MT2A, MTA2, MTA3, MTAP, MTBP, MTCH1, MTCH2, MTDH, MTERF1, MTERF3,
MTERF4, MTF1, MTF2, MTFMT, MTFP1, MTFR1, MTFR1L, MTFR2, MTG2, MTHFD1, MTHFD2, MTHFD2L, MTHFR, MTHFS, MTHFSD, MTIF2, MTIF3, MTMR10, MTMR12, MTMR14, MTMR2, MTMR4, MTMR6, MTMR9, MTNAP1,
MTO1, MTOR, MTPAP, MTPN, MTR, MTRES1, MTREX, MTRF1, MTRF1L, MTRFR, MTRR, MTTP, MTX1, MUC1, MUC17, MUS81, MUTYH, MVB12A, MVD, MVK, MVP, MX2, MXD1, MXD4, MYADM,
MYB, MYBBP1A, MYBL1, MYBL2, MYBPC2, MYC, MYCBP, MYCBP2, MYCL, MYD88, MYDGF, MYH7B, MYH9, MYL12A, MYL12B, MYL5, MYL6, MYL6B, MYLIP, MYLK-AS1, MYNN, MYO19, MYO1G, MYO6, MYO9A,
MYO9B, MYPOP, MYRF-AS1, MYSM1, MZB1, MZT1, MZT2A, MZT2B, N4BP1, N4BP2, N4BP2L1, N4BP2L2, N4BP3, NAA15, NAA20, NAA25, NAA30, NAA35, NAA38, NAA40, NAA50, NAA60, NAA80, NAB1, NAB2,
NABP1, NABP2, NACA, NACC1, NADK, NAE1, NAGA, NAGK, NAGLU, NAMPT, NANOS1, NANP, NANS, NAP1L1, NAP1L4, NAPA, NAPB, NAPEPLD, NAPG, NAPSB, NARF, NARS1, NARS2, NASP, NAT10,
NAT9, NAXE, NBN, NBPF1, NBPF15, NBR1, NBR2, NCALD, NCAN, NCAPD2, NCAPD3, NCAPG, NCAPG2, NCAPH, NCAPH2, NCBP1, NCBP2, NCBP3, NCDN, NCEH1, NCF2, NCF4, NCK1, NCK2, NCKAP5L,
NCKIPSD, NCLN, NCOA2, NCOA3, NCOA4, NCOA5, NCOA7, NCOR1, NCOR2, NCR2, NCSTN, NDC1, NDC80, NDE1, NDEL1, NDOR1, NDRG1, NDRG3, NDST2, NDUFA1, NDUFA10, NDUFA11, NDUFA12, NDUFA13, NDUFA2,
NDUFA3, NDUFA5, NDUFA6, NDUFA7, NDUFA9, NDUFAB1, NDUFAF1, NDUFAF2, NDUFAF3, NDUFAF4, NDUFAF5, NDUFAF6, NDUFAF7, NDUFAF8, NDUFB1, NDUFB10, NDUFB11, NDUFB2, NDUFB3, NDUFB4, NDUFB5, NDUFB6, NDUFB7, NDUFB8, NDUFB9,
NDUFC1, NDUFC2, NDUFC2-KCTD14, NDUFS1, NDUFS3, NDUFS4, NDUFS5, NDUFS6, NDUFS7, NDUFS8, NDUFV1, NDUFV2, NDUFV3, NEAT1, NECAP1, NECAP2, NECTIN1, NEDD4L, NEDD8, NEDD8-MDP1, NEDD9, NEIL2, NEK1, NEK4, NEK6,
NEK7, NEK8, NEK9, NELFA, NELFB, NELFCD, NEMF, NEMP1, NEMP2, NETO2, NEU1, NEU3, NEURL2, NEURL3, NEURL4, NEUROG2, NF2, NFAT5, NFATC2IP, NFATC3, NFE2L1, NFE2L2, NFE2L3, NFIC, NFKB1,
NFKB2, NFKBIA, NFKBIB, NFKBID, NFKBIE, NFKBIL1, NFKBIZ, NFS1, NFU1, NFX1, NFXL1, NFYA, NFYB, NFYC, NGDN, NGLY1, NGRN, NHEJ1, NHERF1, NHLRC2, NHLRC3, NHLRC4, NIBAN1, NIBAN3, NICN1,
NID1, NIF3L1, NIM1K, NIN, NINJ1, NIP7, NIPA2, NIPAL2, NIPAL3, NIPBL, NIPSNAP2, NIPSNAP3A, NISCH, NIT1, NIT2, NKAP, NKAPD1, NKAPP1, NKG7, NKIRAS1, NKIRAS2, NKTR, NKX6-3, NLE1, NLRP7,
NLRX1, NMD3, NME1, NME1-NME2, NME2, NME3, NME6, NME7, NMI, NMNAT1, NMRAL1, NMRK1, NMT1, NNT, NOA1, NOB1, NOC2L, NOC3L, NOC4L, NOCT, NOD2, NOL10, NOL11, NOL12, NOL4,
NOL7, NOL8, NOL9, NOLC1, NOM1, NONO, NOP10, NOP14, NOP14-AS1, NOP16, NOP2, NOP53, NOP56, NOP58, NOSIP, NOTCH1, NOTCH2NLA, NOTUM, NOXA1, NPAS4, NPAT, NPC1, NPHP4, NPL, NPLOC4,
NPM1, NPM3, NPRL2, NPRL3, NQO1, NR1D1, NR1D2, NR1H2, NR1H3, NR2C2, NR3C1, NR4A2, NR4A3, NR6A1, NRADDP, NRARP, NRAS, NRBF2, NRBP1, NRDC, NRF1, NRM, NRON, NRROS, NRXN2,
NSA2, NSD1, NSD2, NSD3, NSFL1C, NSL1, NSMAF, NSMCE1, NSMCE2, NSMCE3, NSMCE4A, NSRP1, NSUN2, NSUN3, NSUN4, NSUN5, NSUN6, NT5C, NT5C2, NT5C3A, NT5DC1, NT5E, NTAN1, NTAQ1, NTHL1,
NTMT1, NTN1, NTNG1, NTPCR, NUB1, NUBP2, NUBPL, NUCB1, NUCB2, NUCKS1, NUCLEOLIN, NUDC, NUDCD1, NUDCD2, NUDCD3, NUDT1, NUDT13, NUDT15, NUDT16, NUDT16L1, NUDT17, NUDT18, NUDT19, NUDT2, NUDT21,
NUDT22, NUDT3, NUDT5, NUDT6, NUDT8, NUDT9, NUF2, NUFIP1, NUFIP2, NUMA1, NUMB, NUP107, NUP133, NUP153, NUP155, NUP160, NUP188, NUP205, NUP210, NUP214, NUP35, NUP37, NUP42, NUP43, NUP50,
NUP54, NUP58, NUP62, NUP85, NUP88, NUP93, NUP98, NUS1, NUSAP1, NUTF2, NVL, NXF1, NXPE3, NXT1, NXT2, NYX, OARD1, OAS1, OAS2, OAS3, OASL, OAZ1, OAZ3, OCEL1, OCIAD1,
ODAD1, ODAD3, ODAD4, ODC1, ODF2, ODR4, OFD1, OGA, OGDH, OGFOD1, OGFOD2, OGFRL1, OGG1, OGT, OIP5, OIP5-AS1, OLA1, OLMALINC, OMA1, OPA1, OPA3, OPN3, OPRL1, OPTN, OR7E91P,
ORAI1, ORAI2, ORAI3, ORC1, ORC2, ORC3, ORC4, ORC5, ORC6, ORMDL1, ORMDL2, ORMDL3, OS9, OSBP, OSBPL11, OSBPL3, OSBPL8, OSCAR, OSER1, OSGEP, OSGEPL1, OSGIN2, OSM, OSR2, OST4,
OSTF1, OSTM1, OTUB1, OTUD1, OTUD4, OTUD6B, OTUD7B, OTULIN, OVCA2, OXA1L, OXCT1, OXLD1, OXNAD1, OXSM, OXSR1, OXTR, P2RX4, P2RY1, P2RY10, P2RY11, P2RY14, P2RY8, P3H1, P4HA1, P4HB,
P4HTM, PA2G4, PAAF1, PABIR1, PABPC1, PABPC4, PABPN1, PACC1, PACS1, PACS2, PACSIN2, PAF1, PAFAH1B2, PAFAH1B3, PAFAH2, PAG1, PAGR1, PAICS, PAIP1, PAIP2, PAK1, PAK1IP1, PAK2, PAK4, PALB2,
PALD1, PALS1, PAN2, PAN3, PAN3-AS1, PANK1, PANK2, PANK3, PANK4, PANX1, PAPOLA, PAPSS1, PAQR4, PAQR8, PARD6A, PARD6B, PARK7, PARL, PARM1, PARN, PARP1, PARP10, PARP12, PARP14, PARP15,
PARP2, PARP3, PARP4, PARP6, PARP8, PARP9, PARPBP, PARS2, PASK, PATL1, PATZ1, PAWR, PAX5, PAXBP1, PAXIP1, PAXX, PBLD, PBRM1, PBX2, PBX3, PCBD2, PCBP1, PCBP1-AS1, PCBP2, PCCA,
PCCB, PCED1A, PCED1B, PCF11, PCGF1, PCGF5, PCID2, PCIF1, PCK2, PCM1, PCMT1, PCMTD1, PCNA, PCNA-AS1, PCNP, PCNT, PCNX1, PCNX3, PCNX4, PCOTH, PCSK7, PCYT1A, PDAP1, PDCD1, PDCD10,
PDCD11, PDCD1LG2, PDCD2, PDCD2L, PDCD4, PDCD5, PDCD6, PDCD6IP, PDCD7, PDCL3, PDE12, PDE4A, PDE4DIP, PDE6D, PDE7A, PDE8A, PDF, PDGFRA, PDHB, PDHX, PDIA4, PDIA6, PDIK1L, PDK1, PDK2,
PDLIM1, PDLIM2, PDLIM5, PDLIM7, PDP2, PDS5A, PDS5B, PDSS1, PDSS2, PDXDC1, PDXK, PDZD8, PEA15, PEAK1, PEBP1, PEF1, PELO, PELP1, PEMT, PEPD, PER2, PET100, PET117, PEX1, PEX10,
PEX11B, PEX12, PEX13, PEX14, PEX16, PEX2, PEX26, PEX3, PEX39, PEX6, PEX7, PFAS, PFDN2, PFDN4, PFDN5, PFKL, PFKM, PFKP, PFN1, PFN4, PGAM1, PGAP2, PGAP6, PGBD4, PGD,
PGGT1B, PGK1, PGLS, PGLYRP2, PGM1, PGM2, PGM2L1, PGP, PGPEP1, PGRMC2, PHAF1, PHAX, PHB1, PHB2, PHC3, PHF1, PHF11, PHF12, PHF13, PHF14, PHF19, PHF2, PHF20, PHF21A, PHF23,
PHF5A, PHF7, PHF8, PHIP, PHKB, PHKG2, PHLDA1, PHLDA2, PHLPP1, PHOSPHO2, PHOSPHO2-KLHL23, PHPT1, PHRF1, PHTF1, PHTF2, PHYH, PHYKPL, PI4K2B, PI4KA, PI4KB, PIAS1, PIAS2, PIAS3, PIAS4, PIBF1,
PICALM, PIERCE1, PIEZO2, PIF1, PIGB, PIGC, PIGF, PIGG, PIGK, PIGL, PIGM, PIGN, PIGO, PIGP, PIGT, PIGU, PIGV, PIGW, PIGX, PIGY, PIH1D1, PIH1D2, PIK3AP1, PIK3C3, PIK3CA,
PIK3CD, PIK3CD-AS1, PIK3IP1, PIK3R1, PIK3R2, PIK3R3, PIK3R5, PIK3R6, PIKFYVE, PILRA, PILRB, PIM1, PIM2, PIM3, PIMREG, PIN1, PIN4, PINX1, PIP4K2A, PIP4K2C, PIP5K1A, PIP5K1B, PIP5K1C, PISD, PITPNB,
PITPNM1, PITRM1, PJA2, PJVK, PKD2L2, PKIA, PKIB, PKM, PKMYT1, PKN1, PKN2, PKN3, PKNOX1, PLA1A, PLA2G4C, PLA2G6, PLAA, PLAAT4, PLAC8, PLAG1, PLAGL1, PLAGL2, PLAU, PLCG1, PLCG2,
PLCL2, PLD1, PLD3, PLD4, PLD6, PLEC, PLEK, PLEKHA1, PLEKHA2, PLEKHA3, PLEKHA8, PLEKHA8P1, PLEKHB2, PLEKHF1, PLEKHF2, PLEKHG2, PLEKHG7, PLEKHH3, PLEKHJ1, PLEKHM3, PLEKHO1, PLEKHO2, PLGRKT, PLIN2, PLIN3,
PLK1, PLK3, PLK4, PLLP, PLOD1, PLOD3, PLPBP, PLPP1, PLPP3, PLPP5, PLPP6, PLRG1, PLS1, PLSCR1, PLXNA2, PLXNB2, PLXNC1, PMAIP1, PMF1, PMF1-BGLAP, PML, PMM2, PMPCA, PMPCB, PMS1,
PMS2, PMS2P1, PMS2P3, PMS2P4, PMVK, PNISR, PNKD, PNKP, PNMA1, PNN, PNO1, PNP, PNPLA4, PNPLA6, PNPLA7, PNPLA8, PNPO, PNPT1, PNRC1, PNRC2, POC1A, POC1B, POC1B-GALNT4, POC5, PODNL1,
POFUT1, POFUT2, POFUT3, POFUT4, POGK, POGLUT1, POLA1, POLA2, POLB, POLD1, POLD3, POLD4, POLDIP2, POLDIP3, POLE2, POLE3, POLE4, POLG, POLG2, POLH, POLI, POLK, POLL, POLM, POLQ,
POLR1A, POLR1B, POLR1C, POLR1D, POLR1E, POLR1F, POLR1G, POLR1H, POLR2A, POLR2B, POLR2C, POLR2D, POLR2E, POLR2G, POLR2H, POLR2I, POLR2J3, POLR2J4, POLR2K, POLR2L, POLR2M, POLR3A, POLR3B, POLR3C, POLR3D,
POLR3E, POLR3F, POLR3G, POLR3GL, POLR3K, POLRMT, POM121, POMK, POMP, POMT1, POMT2, POP1, POP4, POP5, POP7, POR, PORCN, POT1, POU2AF1, POU2F1, POU2F2, PPA1, PPA2, PPAN, PPAN-P2RY11,
PPARA, PPARD, PPARGC1B, PPAT, PPCDC, PPCS, PPFIA1, PPFIA3, PPFIBP1, PPFIBP2, PPIA, PPIB, PPID, PPIE, PPIF, PPIG, PPIH, PPIL1, PPIL2, PPIL3, PPIL4, PPIL6, PPM1B, PPM1D, PPM1G,
PPM1J, PPM1K, PPM1M, PPME1, PPOX, PPP1CA, PPP1CB, PPP1CC, PPP1R12A, PPP1R12B, PPP1R12C, PPP1R13L, PPP1R15A, PPP1R15B, PPP1R16B, PPP1R2, PPP1R21, PPP1R35, PPP1R37, PPP1R3D, PPP1R3E, PPP1R7, PPP1R8, PPP1R9B, PPP2CA,
PPP2CB, PPP2R1A, PPP2R2A, PPP2R3C, PPP2R5A, PPP2R5B, PPP2R5D, PPP2R5E, PPP3CA, PPP3CA-DT, PPP3CB, PPP3CC, PPP3R1, PPP4R2, PPP4R3A, PPP4R3B, PPP5C, PPP6C, PPP6R1, PPP6R2, PPP6R3, PPRC1, PPTC7, PPWD1, PQBP1,
PRADC1, PRC1, PRCC, PRCD, PRCP, PRDM1, PRDM10, PRDM10-DT, PRDM15, PRDM2, PRDM4, PRDM8, PRDX1, PRDX3, PRDX4, PRDX5, PRDX6, PREB, PRELID1, PRELID3A, PRELID3B, PREP, PREPL, PREX1, PRICKLE4,
PRIM2, PRIMPOL, PRKAA1, PRKAB1, PRKAB2, PRKAG1, PRKAR1A, PRKAR1B, PRKCD, PRKCE, PRKCSH, PRKD2, PRKDC, PRKRA, PRKRIP1, PRKX, PRLR, PRMT1, PRMT2IP, PRMT3, PRMT5, PRMT6, PRMT7, PRMT9, PRND,
PRORP, PRORSD1P, PROSER1, PROSER3, PRP4K, PRPF18, PRPF19, PRPF3, PRPF31, PRPF38A, PRPF38B, PRPF39, PRPF4, PRPF40A, PRPF40B, PRPF6, PRPF8, PRPSAP1, PRPSAP2, PRR11, PRR12, PRR13, PRR14, PRR14L, PRR18,
PRR19, PRR7, PRRC2C, PRRG2, PRRT2, PRRT3, PRUNE1, PRXL2A, PRXL2B, PSAP, PSCA, PSD, PSD4, PSEN1, PSENEN, PSIP1, PSMA2, PSMA3, PSMA3-AS1, PSMA4, PSMA5, PSMA6, PSMA7, PSMA8, PSMB1,
PSMB10, PSMB2, PSMB3, PSMB4, PSMB5, PSMB6, PSMB7, PSMB8, PSMC2, PSMC3, PSMC3IP, PSMC4, PSMC5, PSMC6, PSMD1, PSMD11, PSMD12, PSMD13, PSMD14, PSMD2, PSMD3, PSMD4, PSMD5, PSMD6, PSMD7,
PSMD8, PSMD9, PSME1, PSME2, PSME3, PSME3IP1, PSMG1, PSMG3, PSPC1, PSPH, PSRC1, PSTK, PTAR1, PTBP1, PTBP3, PTCD1, PTCD2, PTCD3, PTDSS1, PTDSS2, PTEN, PTGER4, PTGES2, PTGES3, PTGIR,
PTGR3, PTK2, PTK2B, PTK6, PTMA, PTOV1, PTP4A1, PTP4A2, PTPA, PTPDC1, PTPN1, PTPN11, PTPN12, PTPN2, PTPN22, PTPN23, PTPN4, PTPN6, PTPN7, PTPRCAP, PTRH2, PTRHD1, PTS, PTTG1IP, PUDP,
PUF60, PUM1, PUM3, PURB, PUS1, PUS10, PUS3, PUS7L, PUSL1, PVT1, PWP1, PWP2, PWWP2A, PXMP4, PXT1, PYCARD, PYCR2, PYCR3, PYGB, PYGO2, PYM1, QDPR, QKI, QNG1, QPCTL,
QRICH1, QRSL1, QSER1, QSOX1, QSOX2, QTMAN, QTRT1, QTRT2, R3HCC1, R3HCC1L, R3HDM1, RAB10, RAB11A, RAB11B, RAB11FIP1, RAB11FIP2, RAB11FIP3, RAB12, RAB13, RAB14, RAB18, RAB1A, RAB1B, RAB20, RAB21,
RAB24, RAB27A, RAB28, RAB29, RAB2A, RAB2B, RAB30, RAB33B, RAB34, RAB35, RAB38, RAB39A, RAB3A, RAB3GAP1, RAB3GAP2, RAB3IP, RAB40C, RAB43, RAB4B, RAB4B-EGLN2, RAB5A, RAB5B, RAB5C, RAB5IF, RAB6A,
RAB8A, RAB8B, RABAC1, RABEP1, RABEP2, RABEPK, RABGAP1, RABGAP1L, RABGEF1, RABGGTA, RABGGTB, RABIF, RABL3, RABL6, RAC1, RAC2, RACGAP1, RAD1, RAD17, RAD18, RAD21, RAD21-AS1, RAD23A, RAD23B, RAD50,
RAD51, RAD51AP1, RAD51B, RAD51D, RAD51L3-RFFL, RAD52, RAD54L, RAD9A, RAD9B, RAET1K, RAF1, RAI1, RALA, RALB, RALBP1, RALGAPA2, RALGAPB, RALGPS2, RALY, RAMP2, RAN, RANBP1, RANBP10, RANBP2, RANBP3
